Organism: Homo sapiens
Source: ChEA3 tissue library, adipose
Content: genes co-expressed with the factor in samples of this tissue

Co-expressed genes (300):
ANKS4B, LRCH3, GTF2IP7, TSLIG3C, ZNG1C, IQCN, FAM131A, COQ10A, ZNF761, VWA5B1, TRPM6, MPLKIP, AFG3L1P, SCML4, ZNF16, CTTNBP2, MTATP8P2, MAP1LC3B2, ZNF423, AC013474.4, SLC25A21, RCN1P2, RNF103, ZNF763, DACT3,
RNASE10, ZIK1, CCDC162P, MTCO2P12, GRIA4, BAIAP3, DZIP1L, SRGAP2D, SRD5A3, TBXA2R, RP11-77H9.1, SLC25A18, LLPH, ERBB3, ADAP2, AFG2B, CAMK2G, EZH2, LTC4S, RP11-408P14.1, TRIM68, C11orf71, IL23A, CIPC, PDXDC1,
CEP192, RGN, SGPL1, RGL3, DTWD1, INO80B, FGD3, DNAJC14, ADH1C, SEC22A, UBE3B, MACC1, ARIH1, PPP1R16B, RASGRP3, FZD5, RHOXF2B, VWA8, BOLA3, EP400, PDP2, TMEM185A, LRP2BP, MIGA1, SEMA6C,
ZNF891, PLEKHA1, BACE2, INSIG2, ZNF273, NUDT3, RP11-586D19.1, MRPS17P1, C3orf62, RP5-1063M23.3, DGKQ, MALSU1, IQANK1, DRG2, ANKRD20A3P, AKT3, ZNF765, GABRG3, CC2D1A, SVOP, FRRS1L, TNR, OPRD1, PPARD, ZNF490,
CTD-2311M21.2, PPIG, CCDC200, MMP25, FBXO24, RAPGEF2, RP11-849H4.2, SNX7, AC156455.2, DNAAF4, SEC22C, LRRC74B, RUFY3, TMEM179B, SLC44A3-AS1, SHISAL2A, ZNF469, TPTE2P2, SRARP, RP11-10O17.1, ZNF462, DDX52, RP11-308D16.2, NANOG, SMIM31,
MESD, TSPAN10, TSGA13, ZNF19, SRGAP3, ARID3B, RP11-15B24.5, SYP, TP53TG3D, ANKRD20A19P, CATIP, FTO, LRRN3, LINC00680, TEX9, THOC2, ZNF793, NYAP2, GPR37L1, GNPTAB, TTC6, KCNN3, OTUB1, FER1L5, CDKL5,
SKINT1L, ATCAY, GANC, TPH1, HSD17B2, MUC22, SCIMP, CFAP92, RP11-52B19.10, C5AR2, RP13-726E6.2, BMS1P1, KIAA0319L, ZNF483, ARHGEF38, ZNF321P, LASP1NB, CYP4F8, ERICH3, PPP2R2B, PHC3, ZNF583, KIF6, IFT38, TMEM266,
NBPF9, OR8B1P, TCTN2, DNAL1, FAR2P1, LRTM3, DIP2C-AS1, ZNF774, ZNF519, CFAP97, FER, TRMT9B, CFAP251, GCNT3, RP11-1277A3.2, RPS6KA5, SPDYE1, SLC28A2, AC002429.5, CHST12, ZC3H6, ANKRD36C, C2orf92, KLHL33, AC025335.1,
LINC01347, XKR4, DNM1P51, DPY19L2P2, VSIG4, KIAA2012, ZNF850, ADCY2, ZNF571, GTF2IP13, CTD-2521M24.4, FAM181A, ZNF557, ZNF154, ZNF385C, GTF2IP12, CATSPER2, RNASEH2C, LRAT, ZNF554, OLA1P3, MORN3, ZNF675, MAPKAPK5, RP11-153M7.3,
FAM221A, PXYLP1, HELB, SPDYE5, RPL3L, SLC26A8, RSKR, DGKK, SHISA9, RP11-69A21.2, ZNF674, SMC1A, CA5A, CYP2G1P, HTN1, GSTO2, ROCK1P1, AKAP13, INSL6, RP11-526A4.1, DLEU1, MYT1L, ZNF791, SSPOP, EPB41L4A,
LINC00431, SCG3, POLR1HASP, YIPF4, LCMT2, NKAP, ZC3H12B, SLC35E3, ZFHX3, DNAAF1, ABCB5, GOLGA2P11, SYNE4, RRN3P3, ANKRD36BP2, CACNB2, MYOM3, SBF2, ZNF785, RGS8, LRRC37A3, ANKRD20A5P, CHMP1B2P, EML6, UTS2B,
BACC1, CTCFL, SLC52A1, DENND10, RP5-1059H15.1, RP11-515E23.1, STK33, ZC3H8, DFFB, CHFR, AC006509.7, ARHGAP28, LRIG2, UHRF2P1, TAOK1, ZDHHC15, TMEM212, SH2D3A, ITGAM, HNRNPA1P45, AC007040.11, CHRNB4, SMIM8, RP11-507M3.1, SLC27A5

Transcription factor: ZNF383 (zinc finger protein 383)
